Organism: Caenorhabditis elegans
Source: WormEnrichr library GO Molecular Function 2018
Set type: genes annotated to a Gene Ontology molecular function

Genes (11):
- acdh-10 (putative medium-chain specific acyl-CoA dehydrogenase 10, mitochondrial)
- acdh-7 (Medium-chain specific acyl-CoA dehydrogenase, mitochondrial)
- acdh-8 (medium-chain acyl-CoA dehydrogenase)
- acox-1.1 (Acyl-coenzyme A oxidase acox-1.1)
- acox-1.2 (Acyl-coenzyme A oxidase acox-1.2)
- acox-1.3 (Acyl-coenzyme A oxidase acox-1.3)
- acox-1.4 (Acyl-coenzyme A oxidase acox-1.4)
- acox-1.5 (putative acyl-coenzyme A oxidase acox-1.5)
- acox-1.6 (Acyl-coenzyme A oxidase)
- acox-3 (Acyl-coenzyme A oxidase acox-3)
- ivd-1 (Isovaleryl-CoA dehydrogenase, mitochondrial)

Gene set: acyl-CoA dehydrogenase activity (GO:0003995)
